Organism: Homo sapiens
Source: Harmonizome dataset GeneRIF Biological Term Annotations
Set type: biological term
Association: gene-biological term associations from literature-supported statements describing functions of genes
Measurement: association by literature curation

Genes (49):
- IL1RN (interleukin 1 receptor antagonist)
- GPHB5 (glycoprotein hormone subunit beta 5)
- RAB5A (RAB5A, member RAS oncogene family)
- VCAM1 (vascular cell adhesion molecule 1)
- ARRB2 (arrestin beta 2)
- NOX4 (NADPH oxidase 4)
- ORM1 (orosomucoid 1)
- SSTR2 (somatostatin receptor 2)
- TSHR (thyroid stimulating hormone receptor)
- GNAS (GNAS complex locus)
- CGA (glycoprotein hormones, alpha polypeptide)
- SELE (selectin E)
- PDE8B (phosphodiesterase 8B)
- PRL (prolactin)
- TSHB (thyroid stimulating hormone subunit beta)
- SMAD4 (SMAD family member 4)
- INS (insulin)
- POU1F1 (POU class 1 homeobox 1)
- CCND1 (cyclin D1)
- DIO2 (iodothyronine deiodinase 2)
- FGF2 (fibroblast growth factor 2)
- RETN (resistin)
- LHB (luteinizing hormone subunit beta)
- ARRB1 (arrestin beta 1)
- FGFR1 (fibroblast growth factor receptor 1)
- FOXO1 (forkhead box O1)
- AKT1 (AKT serine/threonine kinase 1)
- LEP (leptin)
- NPPB (natriuretic peptide B)
- ADIPOQ (adiponectin, C1Q and collagen domain containing)
- THRA (thyroid hormone receptor alpha)
- TNFSF11 (TNF superfamily member 11)
- TG (thyroglobulin)
- NKX2-5 (NK2 homeobox 5)
- ADAM10 (ADAM metallopeptidase domain 10)
- PAX8 (paired box 8)
- LHX3 (LIM homeobox 3)
- THRB (thyroid hormone receptor beta)
- TRH (thyrotropin releasing hormone)
- GPHA2 (glycoprotein hormone subunit alpha 2)
- CCND3 (cyclin D3)
- FTO (FTO alpha-ketoglutarate dependent dioxygenase)
- SSTR5 (somatostatin receptor 5)
- FSHR (follicle stimulating hormone receptor)
- TNFRSF11B (TNF receptor superfamily member 11b)
- FOXE1 (forkhead box E1)
- KRAS (KRas proto-oncogene, GTPase)
- NR1D1 (nuclear receptor subfamily 1 group D member 1)
- FHL5 (four and a half LIM domains 5)

Set: tsh
